# magea3

Organism: Homo sapiens
Source: Harmonizome dataset GeneRIF Biological Term Annotations
Set type: biological term
Association: gene-biological term associations from literature-supported statements describing functions of genes
Measurement: association by literature curation

melanoma antigen family A3. This gene is a member of the MAGEA gene family. The members of this family encode proteins with 50 to 80% sequence identity to each other. The promoters and first exons of the MAGEA genes show considerable variability, suggesting that the existence of this gene family enables the same function to be expressed under different transcriptional controls. The MAGEA genes are clustered at chromosomal location Xq28. They have been implicated in some hereditary disorders, such as dyskeratosis congenita. [provided by RefSeq, Jul 2008] (NCBI Entrez Gene Database, 4102)

Genes (10):
- KIT (KIT proto-oncogene, receptor tyrosine kinase)
- MAGEA1 (MAGE family member A1)
- MAGEA3 (MAGE family member A3)
- MAGEA4 (MAGE family member A4)
- MAGEA6 (MAGE family member A6)
- MAGEC2 (MAGE family member C2)
- PRKAA1 (protein kinase AMP-activated catalytic subunit alpha 1)
- SSX4 (SSX family member 4)
- TRIM28 (tripartite motif containing 28)
- ZNF382 (zinc finger protein 382)
